# Cpapap

Organism: Caenorhabditis elegans
Source: Alliance of Genome Resources curated wild-type expression

Embryonic cell of lineage Cpapap fuses into embryonic large hypodermal syncytium hyp7.

Genes expressed here (1):
- pal-1 (Homeobox protein pal-1): (Nematoda Life Stage, immunohistochemistry) PMID:11133155

Identifier: WBbt:0006374
Parent terms: is a embryonic cell; is a hyp7 precursor cell
